Gene list: Tethered Cord Syndrome
Species: Homo sapiens
Database: Enrichr library DisGeNET
Set type: genes associated with a disease
Resource: https://www.disgenet.org

Genes (35):
ZIC2, IFNG, FUZ, CYP1A2, FOLR2, HOXD13, PRSS8, BHMT, MTHFR, SKI, CREBBP, PAX3, EP300, MTHFD1, PYY, INS, GLI3, NELFA, LETM1, NPY1R, MNX1, VANGL2, VANGL1, GHRL, FOLR1,
GRHL3, SPINT2, TBXT, RRM1, ZIC5, CECR2, CSF2, CCL2, NSD2, NAT2
